# BARHL2 (BarH like homeobox 2)

Organism: Homo sapiens
Source: ChEA3 tissue library, innate immunity
Content: genes co-expressed with the factor in samples of this tissue

Co-expressed genes (300):
NMBR, RP11-1058G23.1, DSTNP4, SMCP, VDAC1P13, TULP3P1, RP11-502M1.1, RP11-378N18.1, LARP1BP1, AC037482.2, RP11-56P9.6, MARK2P10, AC074290.1, RP11-234P3.4, OR10Z1, RP11-560A7.1, SLC17A1, ELL2P3, AC090954.5, RP11-489M13.2, TNP1, ADAM21P1, NCBP2L, RP11-876F14.2, PPATP2,
RP11-490P13.2, HMGN1P17, CT62, AP000860.2, MTND4P5, MTND6P20, IGLC4, RP1-281E18.1, RP11-278J20.2, BOD1P1, OR51E1, RP11-160K17.1, OR5M9, OR8K4P, THAP12P6, LRRC3C, RP11-32B5.2, OR7E43P, USP17L20, RBMY1A1, RPS29P24, DEFB108E, RP11-331O9.2, CTD-2183H9.7, RP11-432M8.15,
AP006294.2, RP11-68E19.1, CTB-14A14.1, OR13C9, RPL37P25, OR2B4P, RPL7AP69, CTC-327F10.1, RPL21P12, MTND1P4, USP17L18, RP11-545J16.1, ABT1P1, RP11-844G16.1, RAC1P8, SNRPGP20, OR52E2, RP4-640E24.1, KRT18P66, MTCO3P18, CTD-3057O21.1, RP11-483E23.5, RP11-51L5.4, AC006133.3, MTND6P25,
KRT19P6, ANO2, RPS19P6, MTCYBP4, ARSFP1, XXYAC-YM21GA2.1, OR1L6, AC000362.1, MTND1P31, AC008173.1, SNRPGP1, OR5V1, AC069157.1, RP13-279N23.2, OR5AL2P, KRTAP13-5P, RBMY1E, PHB1P14, MIX23P2, RP11-397K18.1, MTCO3P28, WNT6, RP11-665E10.5, MUC7, RP11-332P22.2,
OR5M7P, PRR20C, KNOP1P2, RP11-1166P10.6, RP11-192B18.1, OR4C15, RP11-48L13.1, RP11-20I6.1, RP1-20N18.4, ADIPOR1P1, OR2W1, CYB5AP5, RP11-170L9.1, RP11-500M10.1, RP1-223D17.1, CFAP144P1, RP5-1049N15.2, OR2B3, OR5F2P, AZGP1P2, ABCG8, RP11-50O21.1, LY6G6D, OR5H5P, SPMIP6,
RP6-24A23.6, RP13-359K18.1, RPS4XP12, ITIH2, CTD-2356P16.6, LY6G6C, PIP5K1P2, ACTR3BP6, CTD-2054H24.1, RP11-644F5.17, SLC16A1P1, RP11-740N7.3, CNGA2, MTCO1P9, MRPS17P3, RP11-253M7.3, RP11-375D13.1, RPL5P34, CTD-2007F2.1, PSG11, OR5H3P, RP11-64D22.5, CYP2C61P, RP11-288C17.3, RP3-474G15.1,
RP4-591B8.3, MTATP6P24, OR5BS1, CFAP144, OR5B3, RP4-673D20.6, DAMA-236L13.19, OR6C65, CYP2C56P, SLC9C1, FABP5P14, OR8K1, FLYWCH1P1, KRTAP24-1, OR2A3P, PSMC1P8, PGLYRP3, GSG1L, QRSL1P1, CYB5D1, C19orf84, RP4-614C10.1, CRISP2, RP11-728D14.6, AC016831.3,
DBNDD1, VASH2, OR52M2P, NIFKP6, AMPD1, F11, MTCO1P43, ATP5F1AP4, AGGF1P5, RP11-10A2.1, RP11-360D2.1, RP4-668E10.3, RP11-618I10.2, RP11-109E12.4, RPL24P7, RP11-81M19.1, PCDHGA2, RPS24P1, RPS26P21, KB-288A10.19, FGF18, KLF17P2, HAUS1P3, RP11-747H12.3, MTND5P22,
VN1R36P, CTD-2335L22.6, MTND4P3, HSPE1P23, RPA2P1, RP11-570J4.2, AP001425.14, ZNF165, ID1, CABCOCO1, OR2J4P, RP11-589C21.1, RP11-831F12.4, RP5-1065J22.2, RAD51AP2, RP1-202I21.3, HMGB1P46, UBQLN4P2, RSPH6A, RP11-738O11.9, LA16C-60G3.7, RPS20P2, KRTAP22-1, PCNPP4, MTCO1P24,
RPL13AP5, RP11-510I6.3, RP11-390K5.1, KRT20, AC009091.1, MTCL1P1, AADACP1, RPL7P49, TBC1D21, RP11-341D18.2, RP11-216F5.1, RP1-62D2.4, AC016772.4, SLC32A1, CHRM3, EXOC3L2, EIF4EBP2P3, PRR20A, PRR20B, PRR20D, PRR20E, CXCL14, TULP2, ARHGEF10, OR6C74,
RP5-964H19.4, ARL2BPP3, RPS23P8, FMO8P, SLCO1B1, RP1-249C1.1, KRTAP3-3, OR52E8, RP11-21C4.5, RAB36, EFNA2, ARHGEF37, RPE65, OR1H1P, RP11-761N21.2, NCR2, NALF2, RP11-395I6.1, TSPYL2, ZNF101P1, NLRP3P1, CST12P, OR56A4, PCSK5, RP11-231I13.2,
KAT6A, SH3BP4, RPS20P35, BSPH1, COMP, IGLC5, MTND6P16, RP11-803B1.2, ENTPD2, TMEM151B, RP1-232L22__A.1, SRRM1P2, OR10J3, CYP7A1, CDKL2, IGKV2OR2-7, IGKV2OR2-7D, TTC28, RP11-1396O13.22, CELF3, STK31, FOXL1, BANF2, HSPE1P3, ADAMTS20
